# Fanconi Anemia

Organism: Homo sapiens
Source: miEAA, miRWalk Diseases mature

microRNAs (1):
hsa-miR-23a-3p
